# laminin

Organism: Homo sapiens
Source: Harmonizome dataset GeneRIF Biological Term Annotations
Set type: biological term
Association: gene-biological term associations from literature-supported statements describing functions of genes
Measurement: association by literature curation

Genes (103):
LAMA2, SERPINF1, FLT1, DAG1, CAV1, MIR802, EGFR, LAMA4, TP53, APP, CDKN1A, NFIC, PLG, MMP2, NOS3, LAMA3, EGF, ITGA3, ITGB4, SPP1, VAMP3, ING1, COL4A1, LGALS1, GP9,
PRKACA, LAMC1, BCL2, SP3, MMP11, PTHLH, PIK3CA, COL18A1, KRT10, ABCB5, COL17A1, USH2A, SPINK1, BCAM, ITGA7, GCNT1, LMNA, PTAFR, GAS6, LAMB2, MIR29C, LAMA1, COL1A1, ADAM12, FZD2,
MMP7, PDGFB, LAMC2, ITGB1, PRNP, GP5, TXN, PTK2, SDC1, RHOA, COL3A1, SP1, LAMA5, ITGA6, RAC1, GP6, GP1BA, CDKN2A, MUSK, QSOX1, F2R, LAMB3, MMP3, HMOX1, MAP2K1,
CSF2RA, LPA, HSPG2, WNT5A, CTNNB1, FN1, LAMB1, RS1, CRB2, ACHE, COL5A1, MMP9, CRK, PAK1, KLK7, KLRB1, ITGA2, PEA15, IL6, GNRH2, FOLH1, SH2D2A, LAMC3, EYS, RXRA,
VTN, PRND, RPSA
